Organism: Candidozyma auris
Source: Gene Ontology annotations
Aspect: cellular component
Evidence codes: IEA electronic annotation

Genes annotated directly (1):
- B9J08_003034: located in, IEA

GO term: mitotic spindle polar microtubule
Any of the mitotic spindle microtubules that come from each pole and overlap at the spindle midzone.
Identifier: GO:1990537
Parent terms: is a polar microtubule; is a mitotic spindle microtubule
